ADNP (activity dependent neuroprotector homeobox)
Homo sapiens, ChEA3 tissue library, ovary

Content: genes co-expressed with the factor in samples of this tissue

Co-expressed genes (300):
RBBP4, ZKSCAN8, PCMTD2, ATF7IP, PUM2, STAU1, ZMYM4, ZC3H11A, ZNF148, PREPL, AFTPH, ZNF664, ZNF146, H3-3A, ZFP62, ZNF33A, IRF2BP2, C1orf198, TIA1, CREB1, NEO1, ZNF518A, PLEKHG1, ZNF322, REST,
EFCAB14, CCNI, PUM1, CGGBP1, GPBP1L1, PHIP, PBX1, PRKCI, EIF2AK2, RAB22A, UBXN7, ESRP1, ZNF770, ZBTB44, PURB, ZNF680, TMEM209, SF3B1, ENPP4, DENND11, CCNT2, PPM1A, WASL, UBE2H, NUDT3,
TMED10, ZNF107, SLC25A36, ATL2, WDR48, SKIL, KLHL24, GTF2I, USP51, TBL1XR1, SP3, RPS27, CNST, EPC2, MTPN, ASXL2, BMPR2, ZBTB33, KDM5B, CEP68, VEZF1, ZNF93, ATP2B4, WDR26, CXADR,
GPR137B, ZNF512, SIX4, ZNF24, LMBR1, EXOC4, RYBP, MKLN1, ZNF644, PNMA8A, RAB11FIP2, FNBP1L, EPM2AIP1, IREB2, RPS11, RBM27, RPRD2, VKORC1L1, PPP1CB, SRP9, ABI2, GALNT3, SH3YL1, CCNG2, KRIT1,
FEM1B, FAM20B, XPO1, EPCAM, DCUN1D1, ZNF254, KIDINS220, KLF3, ADAR, UBN2, EPC1, KLHDC10, GABPA, ATOSA, THNSL1, HIPK3, SYT11, KMT5B, ATXN7L3B, ZNF260, CSNK2A1, RBMXL1, NFE2L2, RALGAPB, MAGED2,
TOMM20, SLC30A6, PPP3R1, ALG10B, HBP1, COPA, CSDE1, GPBP1, TMEM260, ZFR, B4GALT5, ZBTB41, GNAS, SINHCAF, PIK3CB, SPAST, LRPPRC, UBXN4, SIKE1, MAGED1, CTDSPL2, UBE3A, B3GNT2, UBXN2B, CUL1,
TM9SF4, MSH2, NR1D2, LMAN1, AC009237.11, SPG21, DDX6, MSL2, SLC35A5, ZNF292, TSC22D1, RPL31, PCMTD1, ADGRL2, RIMOC1, ADD3, STON1, FANCF, YTHDF2, GTF2IP4, RASSF9, PRRC1, TBC1D15, ZNF800, HNRNPLL,
SORT1, PATJ, ARHGAP5, PPP4R3B, OCLN, FAM8A1, POT1, IKZF5, HMG20A, ARL5B, CEP70, PCNP, DCTN4, PHTF2, TRAM1L1, ACBD3, SERP1, RPL15, CTNND1, BTG3, SDE2, SSR1, NUCKS1, RP11-301M17.2, ADAM17,
SLC71A1, FBXO11, TC2N, PNRC1, PTH2R, CANX, ZNF91, LATS1, HOOK1, ZNF22, SPPL3, ZBTB10, CERS6, AFF4, KCTD12, COPB2, NCOA1, PIK3CA, ZMYM2, TSPYL5, ITGB8, MOB1A, FRS2, AHR, GOLM2,
PCBP2, TMEM230, NET1, FBXO21, RPL30, RBM39, NCKAP1, PIGC, IFT70B, MTX3, MOB1B, ZNF626, PLXDC2, DSG2, SPTY2D1, SOS1, BICRAL, CDH1, IFNAR1, MEAF6, ZNF737, CREG1, GTF2A1, KMT2C, SLC44A2,
SUCO, AVL9, ZNF623, POLR2M, SLC38A1, PSME4, GFPT1, CLIC5, TMEM33, SRPK2, ATP2B1, STON2, PEX19, HMGN1P7, RPS3A, KDM3B, LRRC58, NUP205, AGL, RPS6, GSK3B, ESR1, USP54, TSLIG2, LAMP2,
SYPL1, ZNF117, CFAP36, KDM6A, SESN3, ZNF704, PARP9, SMU1, RAD21, ERBB4, PTPN4, SLC37A3, MARCKSL1, TASOR2, RPS15A, CAPN7, RNF103, SFT2D2, ZBTB26, INTS14, ZNF709, ARID2, FBXO34, TXNDC16, BTF3L4
